Gene set: GSTM4
Species: Homo sapiens
Database: Harmonizome dataset Pathway Commons Protein-Protein Interactions
Description: glutathione S-transferase mu 4. Cytosolic and membrane-bound forms of glutathione S-transferase are encoded by two distinct supergene families. At present, eight distinct classes of the soluble cytoplasmic mammalian glutathione S-transferases have been identified: alpha, kappa, mu, omega, pi, sigma, theta and zeta. This gene encodes a glutathione S-transferase that belongs to the mu class. The mu class of enzymes functions in the detoxification of electrophilic compounds, including carcinogens, therapeutic drugs, environmental toxins and products of oxidative stress, by conjugation with glutathione. The genes encoding the mu class of enzymes are organized in a gene cluster on chromosome 1p13.3 and are known to be highly polymorphic. These genetic variations can change an individual's susceptibility to carcinogens and toxins as well as affect the toxicity and efficacy of certain drugs. Diversification of these genes has occurred in regions encoding substrate-binding domains, as well as in tissue expression patterns, to accommodate an increasing number of foreign compounds. Multiple transcript variants, each encoding a distinct protein isoform, have been identified. [provided by RefSeq, Jul 2008] (NCBI Entrez Gene Database, 2948)
Link: http://www.ncbi.nlm.nih.gov/gene/2948
Set type: interacting protein
Association: protein-protein associations from low-throughput or high-throughput protein-protein interaction data
Measurement: association by data aggregation

Genes (13):
APLP1 BAG3 HNF4A IGSF21 LRIF1 MED31 NELFCD RIF1 TLE1 TP53 UBC UNC119 ZBTB16
